Set: hsa-miR-548z
Species: Homo sapiens
Database: Harmonizome dataset TargetScan Predicted Nonconserved microRNA Targets
Link: http://www.targetscan.org/cgi-bin/targetscan/vert_70/targetscan.cgi?mirg=hsa-miR-548z
Set type: microRNA
Association: target gene-microRNA associations predicted using nonconserved miRNA seed sequences
Measurement: association by computational motif search

Genes (1105):
PRKAR2B FOXN2 FUBP3 INPP4A TLE5 WWP1 TICRR SCN9A COPS3 LRRK2 GPN3 ZCCHC10 PTGR2 ALKBH1 RPS20 CNTLN EMP2 HTATIP2 PLGRKT SRP54 HOOK3 IER3IP1 TP53BP2 LHFPL3 RNLS
ODF2L NUP98 CCL28 POC1B-GALNT4 CCDC152 VCF2 PTPRZ1 SAR1B MSH4 TMPRSS15 RP2 WNT5A CLLU1-AS1 GALNT4 ZBBX C6orf89 CCNYL1 FAM169A TMC7 STOML2 CCDC34 SGO2 PARP11 RGPD1 ZNF614
PLPP2 ALYREF NPRL3 DOCK6 AGTPBP1 AKT1 ZNF468 SPATA31A6 PLAGL2 RBM18 FSIP2 TCP11L2 GUCA1B BBS9 ERI1 SUPT3H IL6 ZNF28 L2HGDH LRRCC1 PCDH11X GPR82 IQGAP2 RPS27A SRPK2
ACYP1 CHUK SEMA4B PHF19 CPEB4 SBSPON SYT4 RIF1 FANCA KIFC1 TCERG1 FGA MAP3K20 CTXN2 LRRC18 THAP1 TNFRSF10A CYS1 RFC5 CD55 HIPK2 CIPC HOXD8 ZNF626 WDR44
TLL1 ZNF781 KRT222 OTUD7B SPATA31A1 HDAC8 SLC13A1 ZNF701 PCTP MAU2 PDCL3 GBA3 CLP1 TULP3 TANK TNRC18 VCAM1 XIAP LAMP3 ASAH1 LRRC31 LARP1B NOL10 INPP5A LIN54
MMP12 EGLN1 ACADM SETD3 VKORC1L1 CCDC71L MPP7 MPZ LARP4 BRI3BP ZNF695 SMO SPATA31A7 FBLN2 TNFSF11 LRRC37B TES CEP295 BTLA RALYL SPATA31A3 SPATA31A5 CDH6 KRT10-AS1 BBS2
GOLGA6L9 TRMT5 PRR11 FHIP1A RBM46 PPM1B CREBRF RCC1L INTS14 ANKRA2 RASD1 RBL2 CEP162 GIPC2 SMIM14 AFAP1L2 ZNF547 EREG PEDS1-UBE2V1 UBE2D1 KPNA1 SLC68A1 DDX6 ACTB ARL6IP5
UBR5 CCNC HMGB2 SNX15 SNX12 POLR1A MAGOHB ITPA RPL31 SLC10A4 CCDC191 MC2R EIF1AX YIF1B SMC1B MDM2 CA13 HDHD2 TNFAIP1 ANKRD34B UBE2V1 TSEN15 DCUN1D3 P4HA3 RAB1A
ROBO1 SCCPDH STAM2 STK40 MLLT3 SLC25A16 KIN ARF4 UACA ICE2 FAM174A PI4K2B PLEKHA1 SMCHD1 LEF1 PAK1IP1 CCDC127 LOC100507462 FYTTD1 RNF182 SYT10 GPSM2 ANO3 RGMB OTUD1
CADM2 ZNF529 CRTAP ENO4 NLGN3 ZNF490 AFF2 YWHAG PPID LRP2 LIMCH1 ST6GAL2 SGPL1 ZNF875 CKAP2 TMEM50B SPATA6 HOXD1 SLC6A14 NAALADL2 TRAPPC10 CERS2 CT55 CLIC2 TRIM24
PSPC1 LDAH STARD9 UBAP2L ANKUB1 TMEM158 NELL1 ALG10 EFEMP1 NEUROD1 ZNF561 ZNF160 COQ7 LGR4 DTNA COX16 G2E3 ATF7 RGL4 CXCL6 TMEM63B MYCT1 LARS1 KCNJ2 PID1
SPICE1 MCM9 WTAP CASP6 DHX57 ACTG1 QTRT1 CDH5 NUAK1 RNF212 SEPTIN8 ALK LOX CETN3 ZDHHC13 E2F1 KIAA0232 SYNJ2BP-COX16 MSX2 CCZ1 CDK7 UIMC1 POLD3 ALG10B SOCS5
LAP3 ZNF680 LSM11 THBS1 TMEM263 NEDD4 PANK1 SUDS3 KRTAP2-4 ZNF830 NKAIN3 WNT3 PAXIP1 CCNI2 DND1 AMMECR1 PPIB EPHA2 COPS2 THBD PPP1R14C PRMT2 RINT1 HMGCS1 KRAS
VPS29 C12orf60 TRAPPC13 CNTF TM2D1 PLSCR1 SULF1 ATP6V0A2 FBXO36 MRPL43 PMP2 RIOX2 SLC7A5 PDE5A CBR4 DCAF17 ZNF648 SPIN3 GLE1 LOXL2 SPINT2 PDE8A RHOA ELMOD2 MAP3K5
BTBD10 ERAP2 SIMC1 SLC10A7 GYS2 IKZF5 IFT80 TAX1BP1 ZBTB38 ZBTB37 OXCT1 TPM3 TDRD1 TSC22D2 NCBP1 MARCHF7 ANKEF1 ARPC1A SCG5 MED20 P3H1 C6orf62 NUSAP1 RFXAP RETSAT
KLF11 GIGYF1 STAC INO80C HCN1 RB1CC1 IDS BARX2 SOCS6 PGRMC1 SLC18B1 ABCA8 ARLN RUBCNL VASP DHFR SPCS2 LDB3 ADGRG2 YPEL5 FZR1 CHMP1B VPS13A TFAP4 GLDC
PGPEP1 SMU1 SLC66A3 SKIL PLCD3 NCOA5 KATNBL1 PLAC8 PIR MAML1 CFAP65 MTCP1 TTC14 EMILIN1 CLSPN BUB3 MRPS16 KLHDC10 FAM193B ZNF623 KLF2 DCLK1 TBC1D12 SRCAP EXTL2
CNPY2 DNAJB12 NUFIP2 CCSAP SHTN1 DAZAP1 RCC2 DNAJB9 SLC19A3 KLHL20 TP53 TRIB2 SDK1 RSPH1 RMI1 CDK14 EIF1 CCNE1 RPS6KA6 INIP MGARP FABP3 DENND5A MSN FKTN
SIKE1 TMEM100 CCL7 IQCC TRPC3 CCNB2 TMT1A CD164 POPDC1 TRIM36 SDHAF3 RCOR3 SLC33A1 ZMAT1 SPDYE1 PRKAG2 HMCN1 LRRC8C TLR2 COG6 OSGEP STRN3 AFG1L RTL8A KIF5B
ANO7 SLC1A1 TRAPPC3L NIN GAGE1 CLMN RAB6A EEIG1 TRIM6 ZNF493 RNF207 WWC2 SVBP CTBP1 CAMK2D BPI PSMD1 FAM8A1 NSUN6 LRRC47 COIL TAF9 CCNJ SLC7A8 SUPT7L
LACTB FAM114A2 CAPZB SLX1A SLX1B BAMBI KCTD5 RPE NLRP4 LOXL1 BOD1L1 HOXB7 CTTN GK PPP4R4 CPAP ZNF804A INTS7 ZFAND4 GPRIN3 ZNF347 CR1 CD69 SERPINF2 RPS6KA5
ASCC1 HBS1L MED18 DCDC1 CASP1 MAP7D3 MITF QKI MAGEA8 ADAMTS2 TMEM225 LSM14A ATP6AP2 IFIT2 CBLN4 GSTCD FKRP PLCB1 ARMC10 PHTF2 TNPO3 ZBTB21 SYT16 SDR16C5 TMEM170B
CD70 OCLN ZSCAN30 PRR14L SPATA31C2 SPATA31C1 SPCS3 BEND4 BMPR1A GCNT4 GGA1 LSAMP MRPS17 LSM5 FBXL20 SFRP1 CRACD TWSG1 IL19 AEBP2 LOC100506688 TNFRSF21 LRRIQ3 NRK LEPROT
UBE3C QNG1 TSLP KLHL8 HIF3A ZNF706 IGFBP3 CSNK1G3 SPG7 LRRC40 ALDH1L2 FZD6 AK9 ABCA10 C18orf54 GALNT11 PRXL2A IFT38 TTC32 TTC31 PPP1R3G RIGI POLE4 CENPQ PHF5A
CLCN4 ZFAND6 TERF1 CDC73 HMGN3 FERMT1 RPS6KA3 RAB23 FMN2 ANKRD34C CRLS1 KTN1 DCUN1D2 GPR137B ZNF800 DUSP10 IFNAR1 EXO1 FIGNL1 NEK1 LNP1 CFL2 CCDC112 ZNF850 ZNF583
ZNF90 SPDYE5 RBM34 NKX2-1 ARGLU1 RASAL2 RNF186 TYW3 ARMC8 HUS1 VPS13C SYT6 IFT70A NCOA7 IPMK FCHSD2 YWHAE SLC4A7 MKNK2 ADARB2 HELZ NSD3 ARG2 DCAF6 KLF9
RAD51B ABCG1 LDLR FLVCR1 UNC79 CYBB AKAP11 DDX5 CGGBP1 TMX3 GEMIN8 PYGL HOXD13 ANGPTL2 RARRES1 LANCL3 IFT57 PRDX6 ALDH1A3 EYA4 MYO9B NCK1 FBN2 TP53TG3 KIAA1191
GRPEL2 CDK17 PLK2 SMIM7 TP53TG3B OFD1 OLFM1 RAP2B GLCE SBNO1 UTP15 TCF7L1 CASP3 UNC13C RGS7BP NUP54 IGFL2 ARHGEF7 VCPKMT VMA22 AKAP17A FPR2 FEZ2 POMP SNX24
BICD2 SMARCA2 IVNS1ABP FAS TCF20 POP1 PCMTD1 TRMT11 TRMT1L F5 PELI1 MELTF JADE1 BZW1 SPRY1 TRPC1 AHCYL2 ARID1B BTBD3 TDG BRIP1 SAFB ASXL1 BLOC1S6 STIP1
POGZ USP15 PDE7A RWDD2A SIAH1 NASP TLCD5 DENND2A TLR10 CLEC4D ATAD2 ADNP2 UHRF1 CDC20B ARHGAP29 PDCD4 UBE4A WDFY1 SLITRK4 KAZN CD84 PARPBP SMG7 SLC25A21 STK32B
KAT2B FXYD7 PFKFB2 ZFP36L2 TCIM MCU COX18 COX15 ATF2 GSG1 TRPV1 TNFSF10 MED14 APEX1 NUDT3 SLC25A41 CNTNAP2 SLC35G1 PGAM5 RBPJ EGFL6 CELF1 SEMA6B COL4A1 DDX46
DIPK2B BIK STXBP6 PHKA1 MORF4L1 TBX4 CHTOP EGF RBM47 GCFC2 MYB ZNF267 GCK NBPF11 RPS10-NUDT3 ZNF721 RAB33B PAQR9 KCTD16 SSX2IP FSD1L TMTC2 WNK3 ARL13A RNASEH2B
THYN1 TAF7L COMMD10 ABL1 TMED5 EEA1 SALL1 GPBP1 PAWR PSAP MSL2 PREPL FBXO30 ZNF816-ZNF321P BOLL PDCD7 BAG5 SLC7A2 PHF21B MMP7 IRF2BP1 CTNND2 TTC33 CAST KIF1B
MMRN1 EN2 ST8SIA1 PROM2 XTBD1 MPL B3GNT4 OXT NMNAT3 TMEM123 COXFA4 AKIP1 MFAP1 C1GALT1C1 DCUN1D5 OSBPL6 LSM1 CD1E CYB5R4 TGFBR3 CCDC117 CISD1 SEC61G ATM RALGPS2
LRFN4 GNAI3 PCDHB14 GDA WDR33 TLE4 CCDC14 CDC37L1 RPL10 CEMIP2 CNOT7 GKN1 CLDN23 XRN2 HSDL1 SOCS4 TEX2 ASIC2 TBC1D7 SLC60A1 DENND11 TSTD2 PLEKHA3 SATB2 PANK3
OPA1 NPY2R NUCKS1 USP9X KCTD10 SSBP4 GARRE1 SCUBE2 DMRTA1 KLK4 MAD2L1 TTC19 EGR1 DST SCARF1 ERO1B TMEM68 PBK PHF21A ZNF549 HSD17B13 UTP3 SMAD6 ASAP1 ARHGAP21
TASP1 INSR DTWD2 ACVR2A FOXO1 PARG RRAS2 KCTD8 GALNT1 OSBPL10 PRR27 RETREG1 CAMSAP2 PPP1R2 TBC1D4 HYCC1 GPD1L ELK4 FBXW2 SH3RF1 B3GALNT1 SENP3 ECHDC1 XKR9 GCSH
MARCHF2 KRCC1 WDTC1 C4orf46 NIPSNAP3B MAP9 ENAM CYB5R1 ABCC4 COL4A3 FSIP1 ATP13A3 TMEM229A DDX60L INO80E FYB1 TMEM236 ANLN MYH15 PDE12 GUCY1A1 PCBP2 IWS1 GON7 PPM1D
EOGT SLC35A3 MRAP2 USP48 MEAF6 SLC25A30 PTHLH KBTBD7 SAMD8 SH3GLB1 CDH13 GART KLF5 UBE3A OLR1 ARHGAP20 TMEM107 FOXP2 DFFB CHN2 DEK PPP2R1B MGST2 RABL6 NAP1L5
LRRFIP2 RAD21 PTBP3 PDGFA HTR4 RNF146 BICRAL CRYBG2 BTF3L4 POLR1H RETREG3 HSP90B1 FN1 ATG16L1 CIT TNFRSF9 RBM3 FRA10AC1 FBXO5 ZNF880 SLC30A7 TCP1 KBTBD6 SS18 SLC25A46
TNKS ZSCAN5B SOX7 RNF10 MYBL1 PIGK NUCLEOLIN SNRPA EEF2K PRKCI DMC1 MAK16 ARHGEF38 KIAA0586 ELOC PBRM1 CNTN5 TNIK TMEM43 TTC22 NKAIN1 PPT1 ADAM10 SLC35F2 EEIG2
CAB39 NR5A2 PDGFC VAV2 NRP2 ROCK2 RBM27 IGSF5 ZNF273 KDM2A FAM135A RMDN1 LIN7C MS4A2 ANP32B RAB5B TADA3 BUD13 LUC7L C5orf24 MTFR1 DNA2 ZNF135 BDH1 TFAP2C
ACBD5 MET DHRS7C WDR70 CDH2 PLOD2 JPH1 TRPM7 KCNH8 GABRG3 GRIK1 POLK GTPBP10 CIRBP ZNF483 GRM1 ILRUN C8orf44-SGK3 ATP2A2 BMP6 ACTR8 STC1 CUBN TLK1 BSG
SLC5A12 SGK3 SNTB1 CCSER1 PRKAB2 ADTRP NDST3 PDIA6 ZNF491 FGD6 BAZ1B KDM3B NEO1 PTPRR DNMT3A GNAI2 ZNF572 TLR5 RUNX1 LIN28B SLC41A1 SH3BP2 MAGI2 KDM4C PAPOLG
AP1AR DUSP1 MAN1C1 PSPH MTR
